Organism: Xenopus laevis
Source: Alliance of Genome Resources disease annotations
Evidence codes: IEA electronic annotation

Associated genes (61):
- gstp1.L (glutathione S-transferase pi 1 L homeolog): implicated via orthology, IEA based on GSTP1 (Hsa)
- nrip1.L (nuclear receptor interacting protein 1 L homeolog): implicated via orthology, IEA based on NRIP1 (Hsa)
- cftr.S (cystic fibrosis transmembrane conductance regulator S homeolog): implicated via orthology, IEA based on CFTR (Hsa)
- sod2.S (superoxide dismutase 2 S homeolog): implicated via orthology, IEA based on SOD2 (Hsa)
- bmp2.S (bone morphogenetic protein 2 S homeolog): implicated via orthology, IEA based on BMP2 (Hsa)
- igf1.S (insulin like growth factor 1 S homeolog): marker via orthology, IEA based on IGF1 (Hsa)
- fgf23.2.S (fibroblast growth factor 23, gene 2 S homeolog): marker via orthology, IEA based on FGF23 (Hsa)
- esr2.L (estrogen receptor 2 L homeolog): implicated via orthology, IEA based on ESR2 (Hsa)
- esr1.S (estrogen receptor 1 S homeolog): implicated via orthology, IEA based on ESR1 (Hsa)
- mmp9.2.S (matrix metallopeptidase 9 gene 2 S homeolog): marker via orthology, IEA based on MMP9 (Hsa)
- gsr.L (glutathione reductase L homeolog): marker via orthology, IEA based on GSR (Hsa)
- vdr.L (vitamin D receptor L homeolog): implicated via orthology, IEA based on VDR (Hsa)
- igf2.L (insulin like growth factor 2 L homeolog): implicated via orthology, IEA based on IGF2 (Hsa)
- calcr.L (calcitonin receptor L homeolog): implicated via orthology, IEA based on CALCR (Hsa)
- pdlim4.L (PDZ and LIM domain 4 L homeolog): implicated via orthology, IEA based on PDLIM4 (Hsa)
- lep.S (leptin S homeolog): implicated via orthology, IEA based on LEP (Hsa)
- col1a1.S (collagen, type I, alpha 1 S homeolog): implicated via orthology, IEA based on COL1A1 (Hsa)
- mmp9.2.L (matrix metallopeptidase 9 gene 2 L homeolog): marker via orthology, IEA based on MMP9 (Hsa)
- col1a2.L (collagen type I alpha 2 L homeolog): implicated via orthology, IEA based on COL1A2 (Hsa)
- lep.L (leptin L homeolog): implicated via orthology, IEA based on LEP (Hsa)
- copb2.S (COPI coat complex subunit beta 2 S homeolog): implicated via orthology, IEA based on COPB2 (Hsa)
- tnfrsf11a.S (tumor necrosis factor receptor superfamily member 11a S homeolog): implicated via orthology, IEA based on TNFRSF11A (Hsa)
- igf1r.S (insulin like growth factor 1 receptor S homeolog): implicated via orthology, IEA based on IGF1R (Hsa)
- golm1.S (golgi membrane protein 1 S homeolog): marker via orthology, IEA based on GOLM1 (Hsa)
- tnfsf11.S (TNF superfamily member 11 S homeolog): implicated via orthology, IEA based on TNFSF11 (Hsa)
- sod2.L (superoxide dismutase 2 L homeolog): implicated via orthology, IEA based on SOD2 (Hsa)
- fgf23.S (fibroblast growth factor 23, gene 1 S homeolog): marker via orthology, IEA based on FGF23 (Hsa)
- lepr.L (leptin receptor L homeolog): implicated via orthology, IEA based on LEPR (Hsa)
- ciita.S (class II, major histocompatibility complex, transactivator S homeolog): implicated via orthology, IEA based on CIITA (Hsa)
- bmp15.L (bone morphogenetic protein 15 L homeolog): implicated via orthology, IEA based on BMP15 (Hsa)
- tnfrsf11a.L (tumor necrosis factor receptor superfamily member 11a L homeolog): implicated via orthology, IEA based on TNFRSF11A (Hsa)
- slc6a14.L (solute carrier family 6 member 14, gene 1 L homeolog): implicated via orthology, IEA based on SLC6A14 (Hsa)
- cftr.L (cystic fibrosis transmembrane conductance regulator L homeolog): implicated via orthology, IEA based on CFTR (Hsa)
- cyp17a1.L (cytochrome P450 family 17 subfamily A member 1 L homeolog): implicated via orthology, IEA based on CYP17A1 (Hsa)
- tnfsf11.L (TNF superfamily member 11 L homeolog): implicated via orthology, IEA based on TNFSF11 (Hsa)
- esr1.L (estrogen receptor 1 L homeolog): implicated via orthology, IEA based on ESR1 (Hsa)
- cxcr4.L (C-X-C motif chemokine receptor 4 L homeolog): implicated via orthology, IEA based on CXCR4 (Hsa)
- ciita.L (class II, major histocompatibility complex, transactivator L homeolog): implicated via orthology, IEA based on CIITA (Hsa)
- cyp19a1.L (cytochrome P450 family 19 subfamily A member 1 L homeolog): implicated via orthology, IEA based on CYP19A1 (Hsa)
- igf2.S (insulin like growth factor 2 S homeolog): implicated via orthology, IEA based on IGF2 (Hsa)
- col1a2.S (collagen type I alpha 2 S homeolog): implicated via orthology, IEA based on COL1A2 (Hsa)
- gc.S (group-specific component (vitamin D binding protein) S homeolog): implicated via orthology, IEA based on GC (Hsa)
- cxcr4.S (C-X-C motif chemokine receptor 4 S homeolog): implicated via orthology, IEA based on CXCR4 (Hsa)
- nrip1.S (nuclear receptor interacting protein 1 S homeolog): implicated via orthology, IEA based on NRIP1 (Hsa)
- bmp2.L (bone morphogenetic protein 2 L homeolog): implicated via orthology, IEA based on BMP2 (Hsa)
- ar.L (androgen receptor L homeolog): implicated via orthology, IEA based on AR (Hsa)
- igf1r.L (insulin like growth factor 1 receptor L homeolog): implicated via orthology, IEA based on IGF1R (Hsa)
- pdlim4.S (PDZ and LIM domain 4 S homeolog): implicated via orthology, IEA based on PDLIM4 (Hsa)
- igf1.L (insulin like growth factor 1 L homeolog): marker via orthology, IEA based on IGF1 (Hsa)
- vdr.S (vitamin D receptor S homeolog): implicated via orthology, IEA based on VDR (Hsa)
- fgf23.L (fibroblast growth factor 23, gene 1 L homeolog): marker via orthology, IEA based on FGF23 (Hsa)
- copb2.L (COPI coat complex subunit beta 2 L homeolog): implicated via orthology, IEA based on COPB2 (Hsa)
- lrp5.L (LDL receptor related protein 5 L homeolog): implicated via orthology, IEA based on LRP5 (Hsa)
- calcr.S (calcitonin receptor S homeolog): implicated via orthology, IEA based on CALCR (Hsa)
- col1a1.L (collagen, type I, alpha 1 L homeolog): implicated via orthology, IEA based on COL1A1 (Hsa)
- fgf23.2.L (fibroblast growth factor 23, gene 2 L homeolog): marker via orthology, IEA based on FGF23 (Hsa)
- slc6a14.2.L (solute carrier family 6 member 14, gene 2 L homeolog): implicated via orthology, IEA based on SLC6A14 (Hsa)
- golm1.L (golgi membrane protein 1 L homeolog): marker via orthology, IEA based on GOLM1 (Hsa)
- lepr.S (leptin receptor S homeolog): implicated via orthology, IEA based on LEPR (Hsa)
- mmp9.S (matrix metallopeptidase 9 gene 1 S homeolog): marker via orthology, IEA based on MMP9 (Hsa)
- bglap.S (bone gamma-carboxyglutamate protein S homeolog): implicated via orthology, IEA based on BGLAP (Hsa) | marker via orthology, IEA based on BGLAP (Hsa)

Further genes annotated to more specific terms (4):
nherf1.L nherf1.S mmp14.L mmp14.S

Disease: osteoporosis
A bone resorption disease characterized by decreased density of normally mineralized bone which results in the thinning of bone tissue and decreased mechanical strength.
Identifier: DOID:11476
Synonyms: age-related bone loss; age-related bone losses; age-related osteoporoses; age related osteoporosis; involutional osteoporosis; Osteoporoses
Parent terms: is a bone resorption disease; is a Metabolic Bone Diseases; is a Diseases of the Aged
Child terms with annotated genes: hypophosphatemic nephrolithiasis/osteoporosis (2); Winchester syndrome (2); idiopathic juvenile osteoporosis (1)
